GO term: protein targeting to vacuole involved in autophagy
Species: Canis lupus familiaris
Database: Gene Ontology annotations
Description: The process of directing proteins towards the vacuole using signals contained within the protein, occurring as part of autophagy, the process in which cells digest parts of their own cytoplasm.
Identifier: GO:0071211
Parent terms: is a protein targeting to vacuole; part of autophagy
Child terms with annotated genes: protein targeting to lysosome involved in chaperone-mediated autophagy (2)
Aspect: biological process
Evidence codes: IBA biological aspect of ancestor; IEA electronic annotation

Genes annotated directly (2):
- NBR1 (NBR1 autophagy cargo receptor): involved in, IBA
- SMURF1 (SMAD specific E3 ubiquitin protein ligase 1): involved in, IEA

Further genes annotated to more specific terms (2):
- CLU (clusterin)
- LAMP2 (lysosomal associated membrane protein 2)
